GO term: cyclin B1-CDK1 complex
Species: Macaca mulatta
Database: Gene Ontology annotations
Description: A protein complex consisting of cyclin B1 and cyclin-dependent kinase 1 (CDK1). Cyclins are characterized by periodicity in protein abundance throughout the cell cycle. Cyclin-dependent kinases represent a family of serine/threonine protein kinases that become active upon binding to a cyclin regulatory partner.
Identifier: GO:0097125
Parent terms: is a cyclin-dependent protein kinase holoenzyme complex
Aspect: cellular component
Evidence codes: IBA biological aspect of ancestor; IEA electronic annotation

Genes annotated directly (2):
- CCNB1 (cyclin B1): part of, IBA; IEA
- CDK1 (cyclin dependent kinase 1): part of, IEA
